Organism: Homo sapiens
Source: Rat Genome Database disease ontology annotations
Evidence codes: IAGP association of genotype and phenotype

Genes annotated directly (3):
- DNAH11 (dynein axonemal heavy chain 11): IAGP from ClinVar PMID:25741868
- DNAH1 (dynein axonemal heavy chain 1): IAGP from ClinVar; IAGP from OMIM; IAGP from ClinVar PMID:16199547; 6 more
- AFG2A (AAA ATPase AFG2A): IAGP from ClinVar PMID:26299366

Disease: primary ciliary dyskinesia 37
A primary ciliary dyskinesia that has material basis in homozygous mutation in the DNAH1 gene on chromosome 3p21.
Identifier: DOID:0080266
Parent terms: is a primary ciliary dyskinesia
